Organism: Danio rerio
Source: FishEnrichr library Phenotype GeneRIF Predicted zscore
Set type: genes predicted for the term from their co-expression with genes already linked to it

Genes (106):
- cdc6 (cell division cycle 6 homolog (S. cerevisiae))
- nog1 (noggin 1)
- panx1a (pannexin 1a)
- hells (helicase, lymphoid specific)
- sox11b (SRY-box transcription factor 11b)
- gar1 (GAR1 ribonucleoprotein)
- rac1a (Rac family small GTPase 1a)
- hspb1 (heat shock protein family B (small) member 1)
- lft1 (lefty1)
- polr1c (RNA polymerase I and III subunit C)
- foxi1 (forkhead box i1)
- cdk2 (cyclin dependent kinase 2)
- hcfc1a (host cell factor C1a)
- uhrf1 (ubiquitin-like with PHD and ring finger domains 1)
- bms1 (BMS1 ribosome biogenesis factor)
- sae1 (SUMO1 activating enzyme subunit 1)
- ctcf (CCCTC-binding factor (zinc finger protein))
- elavl1a (ELAV like RNA binding protein 1a)
- rarab (retinoic acid receptor, alpha b)
- gsc (goosecoid)
- polr1d (RNA polymerase I and III subunit D)
- hes3 (hes family bHLH transcription factor 3)
- fgf3 (fibroblast growth factor 3)
- fbl (fibrillarin rRNA 2'-O-methyltransferase)
- arf1 (ARF GTPase 1)
- ruvbl2 (RuvB-like AAA ATPase 2)
- tp53 (tumor protein p53)
- pwp2h (PWP2 small subunit processome component)
- sox3 (SRY-box transcription factor 3)
- stm (starmaker)
- her7 (hairy and enhancer of split related-7)
- actl6a (actin like 6A)
- racgap1 (Rac GTPase activating protein 1)
- dkc1 (dyskerin pseudouridine synthase 1)
- ncaph (non-SMC condensin I complex, subunit H)
- tdgf1 (teratocarcinoma-derived growth factor 1)
- sall4 (spalt-like transcription factor 4)
- etv4 (ETS variant transcription factor 4)
- ror2 (receptor tyrosine kinase-like orphan receptor 2)
- pnn (pinin, desmosome associated protein)
- mtrex (Mtr4 exosome RNA helicase)
- ybx1 (Y box binding protein 1)
- cdc25b (cell division cycle 25B)
- sfrp1a (secreted frizzled-related protein 1a)
- esco2 (establishment of sister chromatid cohesion N-acetyltransferase 2)
- pou5f3 (POU domain, class 5, transcription factor 3)
- smyd5 (SMYD family member 5)
- apela (apelin receptor early endogenous ligand)
- rbmx (RNA binding motif protein X-linked)
- cdt1 (chromatin licensing and DNA replication factor 1)
- ruvbl1 (RuvB-like AAA ATPase 1)
- nup62l (nucleoporin 62 like)
- ttk (ttk protein kinase)
- alcamb (activated leukocyte cell adhesion molecule b)
- hdac1 (histone deacetylase 1)
- dpy30 (dpy-30 histone methyltransferase complex regulatory subunit)
- dvl2 (dishevelled segment polarity protein 2)
- aurka (aurora kinase A)
- slc43a1a (solute carrier family 43 member 1a)
- smarca4a (SWI/SNF related BAF chromatin remodeling complex subunit ATPase 4a)
- fzd7b (frizzled class receptor 7b)
- id1 (inhibitor of DNA binding 1, HLH protein)
- smad5 (SMAD family member 5)
- snu13b (SNU13 homolog, small nuclear ribonucleoprotein b (U4/U6.U5))
- nop10 (NOP10 ribonucleoprotein homolog (yeast))
- snai1a (snail family zinc finger 1a)
- kri1 (KRI1 homolog)
- nusap1 (nucleolar and spindle associated protein 1)
- her1 (hairy-related 1)
- gpc4 (glypican 4)
- dhx16 (DEAH-box helicase 16)
- ssrp1a (structure specific recognition protein 1a)
- ajuba (ajuba LIM protein)
- irx7 (iroquois homeobox 7)
- prmt6 (protein arginine methyltransferase 6)
- ddx39ab (DExD-box helicase 39Ab)
- nipblb (NIPBL cohesin loading factor b)
- cdx4 (caudal type homeobox 4)
- smo (smoothened, frizzled class receptor)
- wdr36 (WD repeat domain 36)
- vox (ventral homeobox)
- pes1 (pescadillo ribosomal biogenesis factor 1)
- cyp26a1 (cytochrome P450 family 26 subfamily A member 1)
- ccnd1 (cyclin D1)
- selenoh (selenoprotein H)
- ezh2 (enhancer of zeste 2 polycomb repressive complex 2 subunit)
- wdr43 (WD repeat domain 43)
- nxt2 (nuclear transport factor 2-like export factor 2)
- nom1 (nucleolar protein with MIF4G domain 1)
- nucleolin (nucleolin multifunctional protein)
- chd7 (chromodomain helicase DNA binding protein 7)
- gspt1l (G1 to S phase transition 1, like)
- mych (myelocytomatosis oncogene homolog)
- prim1 (DNA primase subunit 1)
- fgfr1a (fibroblast growth factor receptor 1a)
- metap2b (methionyl aminopeptidase 2b)
- akap12b (A-kinase anchoring protein 12b)
- mapk14a (mitogen-activated protein kinase 14a)
- prps1a (phosphoribosyl pyrophosphate synthetase 1A)
- bmp2b (bone morphogenetic protein 2b)
- ctnna1 (catenin alpha 1)
- sec13 (SEC13 homolog, nuclear pore and COPII coat complex component)
- tbx16 (T-box transcription factor 16)
- dtl (denticleless E3 ubiquitin protein ligase adapter)
- vangl2 (VANGL planar cell polarity protein 2)
- ddx27 (DEAD-box helicase 27)

Gene set: rRNA transcription
